# keratan sulfate proteoglycan metabolic process

Organism: Xenopus tropicalis
Source: Gene Ontology annotations
Aspect: biological process
Evidence codes: IBA biological aspect of ancestor

The chemical reactions and pathways involving keratan sulfate proteoglycans, which consist of a core protein linked to a keratan sulfate glycosaminoglycan. The keratan sulfate chain is composed of the repeating disaccharide unit beta-(1,4)-N-acetyl-D-glucosamine-beta-(1,3)-galactose, both of which can be sulfated.

Genes annotated directly (1):
- chst1 (carbohydrate (keratan sulfate Gal-6) sulfotransferase 1): involved in, IBA

Further genes annotated to more specific terms (3):
- XB5969542 (provisional ortholog of UDP-GlcNAc:betaGal beta-1,3-N-acetylglucosaminyltransferase 7)
- b3gnt7 (UDP-GlcNAc:betaGal beta-1,3-N-acetylglucosaminyltransferase 7)
- glb1l (galactosidase beta 1 like)

Identifier: GO:0042339
Synonyms: keratan sulfate metabolism; keratan sulphate metabolic process; keratan sulphate metabolism
Parent terms: is a proteoglycan metabolic process
Child terms with annotated genes: keratan sulfate proteoglycan biosynthetic process (2); keratan sulfate proteoglycan catabolic process (1)
